Organism: Mus musculus
Source: Enrichr library MGI Mammalian Phenotype Level 4 2024
Set type: genes associated with a phenotype
Resource: http://www.informatics.jax.org/

Genes (194):
Slc30a8, Gck, Rims2, Wdtc1, Mgat5b, Gpr12, Dnajc15, Tcf7l2, Mpc2, Trhr, Wfs1, Rgs10, Thra, Slc27a5, Fbxo2, Cacna1e, Ccdc28b, Insyn2b, Haao, Nos3, Osmr, Ociad1, Ranbp10, Pik3cb, Bbs5,
Agpat2, Adora2a, Wdr45, Slc7a11, Itgb2, Tars3, Steap4, Mtss2, Ccdc80, Esr1, Hunk, Lztfl1, Mgat4a, Cort, Kctd1, Ddr2, Mlxipl, Zfyve19, Smc6, Il6, Adipoq, Mgmt, Cdc20, Cyb5r4, DBIL5P,
Rarres2, Irs4, Slc2a4, Nr1i3, Acyp1, Gcn1, Prex2, Cyp19a1, Prkdc, Il4, Cxcr3, Gnas, P2ry13, Cebpa, Pradc1, Gpn1, Glp1r, Mapkapk2, Slc39a8, Bltp1, Igfbp3, Tnfaip1, Herpud1, Socs2, Gprc6a,
Ppm1l, Lep, Cldn12, Crebbp, Rnf10, Thap12, Kdm3a, Slc25a46, Clock, Pfkm, Ccdc3, Sim1, Gpr26, Pdx1, Gad2, Adipor1, Scml4, Lipe, Snrk, Gckr, Hmgn3, Pparg, Kmt2b, INS, Bbs4,
Ero1b, Parg, Lpin1, Pik3c2g, Steap3, Ager, Fgf21, Cacnb2, Esr2, Ttbk1, Foxo1, Ffar1, Dtnbp1, Oas1b, Sik2, Mafa, Ccnd2, Syk, Jakmip2, Fto, Csnk1g2, Mpg, Gng13, Nuak2, Lepr,
Cpe, Npy6r, Atp8a2, Tbx19, Terf2ip, Gipr, Dtx1, Ggps1, Dbnl, Lrrc41, Sidt2, Bad, Rps6ka3, Tacr2, Neurog3, Nucks1, Hrh3, Noct, CCL13, Abcc8, Skor1, Gper1, Cebpb, Icam1, Znhit2,
Bscl2, Onecut1, Pigz, Gpi1, Mrpl39, Adipor2, Grhl3, Lmbrd1, Hnf1a, Afmid, Zfp513, Vtcn1, Gcg, Adgrf5, Cpt1c, Bglap, Kiss1r, Bmp4, Mir375, Ffar4, Alx3, Sln, Glis3, Ncor2, Fam184b,
Ss18, Nras, Hsf2bp, Becn2, Csf2, Cthrc1, Abcg2, Cep19, Ezh1, Sap30, Ank2, Syngr2, Gstt1, Immt, Pomc, Ldlr, Casp4, Slc9b2, Topors

Set: Increased Circulating Glucose Level MP:0005559
